Organism: Homo sapiens
Source: miEAA, GO Annotations mature

microRNAs (10):
hsa-miR-200c-3p, hsa-miR-181a-5p, hsa-miR-181b-3p, hsa-miR-21-5p, hsa-miR-181a-2-3p, hsa-miR-199b-5p, hsa-miR-99b-3p, hsa-miR-181b-5p, hsa-miR-99b-5p, hsa-miR-150-5p

microRNA set: positive regulation of endothelial cell differentiation (GO:0045603)
